Organism: Mus musculus
Source: Enrichr library TargetScan microRNA 2017
Set type: predicted targets of a microRNA
Resource: http://www.targetscan.org/

Genes (1461):
Trim58, Agpat4, Srl, Adam22, Fmn1, Usp37, Opa1, Tnfrsf1b, Manba, BCL2L2-PABPN1, Usp14, Kansl1l, Sgpl1, Rasgrp3, Ppp2r5d, Tmem178, Wscd1, Fam53b, C1ORF116, Foxp2, Timm8b, Prdm5, Mlc1, Shprh, C12ORF50,
Brap, Grm6, Kmt2a, Samd4b, Ksr1, Rgs6, Pofut2, Fam76b, KIAA1147, Pdk3, Cmklr1, Tbxas1, Ca11, Pcdha12, Slc7a7, Spag9, S1pr5, Hpcal4, Pcyt1b, Arpc2, Manea, C7ORF73, Klk7, Mms22l, PCDH11Y,
Dock5, Cbx6, Il2rb, Stom, Slco3a1, Nr5a2, Bnc1, Matr3, Cox10, Erbin, Timm9, Gria2, Slc1a4, Tmod1, Acvr1b, C11ORF95, Ulk2, Ocm, Ing5, Chrna7, Gid8, Tll2, Rap1a, Rps6ka5, Napg,
Pgm2l1, Asb3, Cav2, C7ORF26, Usp9y, Ankrd34c, Epas1, Fam169a, Arrb1, Pcdha7, Actr1b, Dido1, Dlx6, Foxn2, Six3, Macf1, Dsc2, Lrp11, Shtn1, Polr2d, Cdkn1a, Ube2k, Acsl1, St8sia4, Arhgap26,
Scube3, Msr1, Nlrc5, Prelp, Ptp4a1, Tnfrsf19, Arhgef7, Tafa1, Pou6f1, Lsm11, Mapre2, Sema3a, Mpped2, Ndufc1, Tnni1, Pou4f2, Sypl1, Rnf180, Ms4a8a, Cdc14b, Fn1, Fat3, Pif1, Mtpn, Cdk2,
Senp2, Lpin3, ZNF324, Vegfa, Hipk1, Cd209b, Unc5a, CDRT1, Map3k13, Slitrk4, Trp53i11, Tbc1d9b, Nfia, Wbp1l, Ndufaf6, Pacsin1, Marchf3, Nkx3-2, Smim12, Dlx3, Tmem14a, Spop, Il15ra, Itpa, P2rx6,
Hnrnpd, Samd4, Btg2, Celf5, Edc3, Lrrc8b, Dlg5, Slc17a6, Fxn, Hs6st2, Jph2, Fbxl19, Ppfia4, Cdkn2b, Serpine1, Rpa1, Urb1, Efna4, Csrnp3, Ccdc6, Cend1, Sowaha, Sox6, Asxl3, Pcdha6,
Rfwd3, Iyd, Tspyl2, Shisa4, Serpinb13, Parp1, Mapre1, Dnajb3, Zranb1, Fbxl18, Socs3, Asxl1, Pde11a, Sec16a, Pou3f1, Kalrn, Spata17, Sh2d4a, Apbb2, Pkp1, Kctd11, Kcnh1, Il17a, Prpf40a, Pard3,
Calhm1, Ubn2, Zcchc14, Marf1, Ppp4r3b, Adarb2, Nav1, Cog7, Rnf187, Ttc33, Luc7l3, Flt1, Tprn, ZNF572, Atmin, Rasal2, Slco2b1, Qser1, Prkcg, Frmd8, Myo1b, Gfra1, Hdac11, MFSD4B, Copz2,
Zfand1, Lpcat2, Cylc2, Copa, Tmem121b, Pitpnm2, Fzd3, Rab31, Sphkap, Nkain2, Nell2, Ap2b1, Clec7a, Nipsnap1, Fsip1, Olig1, Bak1, Hdlbp, Tgm4, Ankle2, Ip6k1, Entpd5, Rps6kl1, Zic4, Osbpl11,
Polr3a, Greb1, Rab27b, Fam234b, Ppp1r3d, Fam217b, Tmem170b, Pag1, Pappa, Tcf7, Herc6, ZNF23, Gpat4, Nmnat3, Arl1, Dnajb12, Aqp1, Csde1, Ppme1, Mynn, Trim44, Xrn1, Hcn1, Mvb12b, Klhdc7a, Pcdha11,
C6ORF120, Eras, Slc27a4, NOTCH2NL, Usp38, Npas4, Macc1, Cd2ap, C9ORF40, Tnks, Obi1, Syde1, Glrx, Zfp14, Bin3, Dffb, Gabrb3, Ppp1r9a, Prtg, Snca, Fgf23, Vasp, Hectd4, Zc3h15, Rab15,
Max, Nat2, Tia1, Nhlrc3, C6ORF223, Nrxn1, Rnmt, Sp7, Kcnip4, Myct1, Pnma8a, Mrpl22, Epb41l5, F11r, Ears2, Usp31, Cast, Ccdc126, Zfp652, Polr1f, Mybl1, Nos1ap, Ddx43, Dok6, Tram1l1,
Dnah5, Ndst1, Asap2, Rhoq, Kcna1, Psph, Nr2c1, Chd5, Gga1, Dgkd, Smurf1, Psma2, Pkd2l1, Akap5, Socs4, Pof1b, Rest, Plek, Cwc22, Col4a1, Wdr36, Nrarp, Sema4a, Chd6, Kit,
Dsel, Ddit4, Map3k12, Rab43, Tfap2e, Ppargc1b, Gtpbp1, Ptp4a2, Zdhhc20, Cadm1, Gdf11, Crebrf, Pcmtd2, Gja3, Prkcb, Tspan9, Ccdc3, Nanos1, Vamp3, Gabbr2, Carns1, Dmd, Enox2, Arhgap32, Epn2,
Srsf3, Rab22a, Zhx3, Tspoap1, Zxda, Acer3, Pcf11, Dnajc3, Disc1, Ppt1, Negr1, Cables1, Emp2, Atxn7, Osbp, Trps1, Pde7b, Trmt2b, Klhdc10, Sh2b3, Camk2g, Ifitm2, Tmem106c, Cds1, Ranbp10,
Dpp10, Med14, Tsc22d4, Pptc7, Arpp21, Ercc4, Ntm, Pex26, Adamts2, Cysltr2, Iqsec3, Tacc1, Tspan7, Dcdc5, Rtkn2, Zdhhc3, Cttnbp2nl, Cdpf1, Ankrd27, Pate1, Tnni2, C17ORF99, Pcdha2, Tmem132b, Slc39a10,
Fhl3, Lratd1, Kif24, Mr1, Fbxo41, Rgl2, Sord, Slc45a3, Cnga3, Hs3st5, Slc12a6, Ptafr, Tpk1, Eif5, Rap2c, Sf1, Sash3, Birc2, Stxbp4, Ednrb, Flrt1, Arih1, Ptger3, Tmem135, Exoc7,
Slamf6, Grsf1, Tmt1a, Maf1, Cyp26b1, Htr2c, Ptbp1, Mapt, Zfp322a, Lmod1, Tut7, METTL2A, Cfap45, Daam1, Etv6, KIAA1522, C9ORF139, Fundc2, Pcdha8, Sys1, Dclk1, Stam2, Heca, Polr3g, Zbtb5,
DCAF16, Hdac9, Asb7, Cibar2, Degs1, Desi2, Pkdrej, Rcc2, Nars1, Lonrf2, Hcn3, Ralgapb, Ogfod2, Ppp2r5e, Tacr1, Lmbrd2, OCM2, Rc3h1, Arf3, Slc35f6, Zdhhc23, Glg1, Mical3, Xpr1, Ogg1,
Ankrd40, Tfb1m, Rab36, Adamtsl1, Mgam, Atp6v1g1, Rictor, F2rl1, Trib3, Zscan22, Trim62, Pik3r3, Stk24, Ezr, Tmem151a, Cfap97, Mtss2, Ino80d, Txnl4a, Asb11, Vash1, Pcdh10, Pnma3, C1ORF21, Sertm1,
Galnt11, Add2, Rab8b, Lmo3, Arid4a, Lefty1, Nfib, TP63, Ostm1, Dntt, Ago2, Phip, Slc2a3, Smarcc2, Lyst, Shc3, Slc46a1, Gpr137c, Emp1, Cd7, Clcn6, Etv4, Cxxc5, Phc3, Gcnt4,
Slc7a6, Tbc1d9, Snx13, Mllt3, Marchf1, Pcdhac1, Mep1a, Ube2e2, Nle1, Scn4a, Slitrk6, Kcnab2, Ypel5, ZNF831, Pax7, Traf3, C1ql2, Cd99l2, Lgi2, Tpm3, Mecp2, Ntn1, Tardbp, Rnf121, Casz1,
Rchy1, Runx1, Triap1, Itk, Hipk2, Ap3m2, Sgms2, Gng12, Abcg8, Nherf4, Slc25a41, Kcnj14, Bccip, Klhl12, Tmx3, Gria4, Ccdc50, Pcdha5, Rora, Otud6b, Spin4, Mkln1, Gtf2f2, Abca1, Abcf2,
Cst9, Fmnl3, Phb1, Vcl, Cldn19, Slc9a6, Eif4ebp2, Amotl2, Get4, Slc29a3, Rnf7, Arhgef18, Rnf128, Serinc5, Psmf1, Kcna6, Gpc5, C5ORF15, Zfp513, Adipor1, Baiap2, Rnf213, Nalf1, Glis2, Tmem108,
Ccn5, Actn3, Tbc1d14, Akain1, Krt72, Efna1, Cyb561d1, Elavl3, Sla, Abl2, Clstn1, Pgap6, LINC00598, Zfp609, Gpr26, Kcnip2, G3bp2, Pkd1l2, Kcne1, ZNF781, Nfya, Gabrb2, Trpm7, Paqr4, Lrrc51,
Slc48a1, D630045J12Rik, Eif2s1, Adcy1, Gpr12, Panx3, Rtl6, Cpa3, Zfx, Limk2, Spred1, Cdh2, Slc25a4, Epn3, Lif, Lifr, Ell, Cyp27b1, Cul4b, Slc31a1, Tyk2, Fgd1, Lamtor5, C1qtnf7, Atp8b3, Adra1d,
Ly9, Cc2d2b, Sgcd, Tslp, Tmem260, Zmat3, Fen1, Pex5, Slc1a2, Prdm15, Slc25a46, Gdap2, Snph, Pakap, Fndc3b, Ctso, Cnot8, Gtf2h1, Tspan11, Gfi1b, Cpt1c, Entrep2, Crispld2, Zfp704, Zfp445,
Pign, Ccbe1, Als2, Slc39a6, Gbp2b, Dgat2, Atg13, Xpo4, Slc16a14, Tgfbr3, Ranbp6, Pxn, Kcnc4, Ube2d1, Mtdh, Dnajc8, Xiap, Adra2b, Vmac, Ccdc33, Hrnr, Tmem43, KRTAP12-2, Frat2, Prdm2,
Ythdf3, Myoz2, Stat5a, Vps45, SLC35E2B, Ap5s1, Clec4d, Masp1, Abca8b, Syp, Dcaf10, Rbmxl1, Esr1, Ptpn3, Nceh1, Ttc9, Eda2r, Fgf5, Fyb2, Atp2b4, Upb1, C15ORF32, Atg4b, Pgp, Myoz3,
Foxj3, Sh3rf2, Usp9x, Klk4, Fam20b, Qtrt2, Klf8, Sec22c, Exoc4, Hoxc8, Cul9, Alg10, Il2ra, Ccdc124, Rnd3, Wdr35, Rnf24, Caln1, Notch1, Guca1b, Pou4f1, Lix1, Scube2, Hinfp, Slc28a3,
Kcnq3, Slc6a6, Adamts6, Dera, Mbnl1, Get1, Tent5c, Csgalnact1, Tfrc, Sprr1a, Ncapd2, Tada2b, Clnk, Taf7l, Neto1, Iqcj, Ubqlnl, Capza1, Colq, Aar2, Pik3c2a, Siah3, Rabep2, Appbp2, Gstcd,
Ppp2r5c, Foxp1, Cdc42bpa, Fstl3, Lyn, ISY1-RAB43, Ubl5, Bbs9, Sema5a, Ago1, Prlhr, Timm10b, Sh3pxd2a, Sptlc2, Vapa, Pcdh11x, Zfp507, Arhgap12, Slitrk5, Bivm, Elmod2, Strn, Tmem140, Cep128, Pard6b,
Vangl2, Kcnq4, Lrch1, Aif1l, Ppm1f, Espnl, Igf1r, Cyb5b, Arhgef15, Orc2, KIAA1324, Rarg, Dusp7, Cdc14a, Pip4k2b, C2ORF71, Has3, Slc8a1, Kctd15, Shank3, Gpr82, Snapc5, Ulk1, Crk, Tomm40l,
Cldn10, Kbtbd8, METTL2B, Slc29a2, Far1, FRMD1, Sez6, Dlgap1, Bbs1, Slc19a2, B3gat1, Gpx5, Ptprc, Nid1, Scn2b, Rcor1, Hhla1, Actn2, Yeats2, Tex13b, Usb1, Flg2, Scamp1, Memo1, Zfp341,
Pabpn1, Lratd2, Tnrc6b, Uck2, Pcdh19, Adar, Spry4, Tmem167b, Ankrd34b, Hunk, Slc35c1, Sdr16c5, Fndc5, Prrg1, Ubash3b, Maml2, Stx7, Fam133b, Efl1, C3ORF70, Nlgn2, Isca1, Osbpl8, Sprr2d, Slc22a3,
Scamp5, Ankrd23, Vapb, Dctn4, Arid5b, Rnf111, Crlf3, Ubr3, Myt1l, Lpp, Akirin1, Necap2, Mettl9, Clrn1, Dact1, Cep63, Gpd2, Kdm7a, Sh3yl1, Hus1, Ubox5, Fndc1, Rap1gds1, Cxcl11, ZFY,
Eif4e, Phf20l1, Bdh2, Mgst1, Sfrp1, Adcy9, Rbm3, Sephs1, Sele, Cbfa2t3, Mtrf1l, Pax6, Arrdc4, Golm2, Dynap, Ifitm3, Srsf1, Oprk1, Gabrg1, Cxcl12, Ppp3ca, Tex261, Saysd1, Actc1, Plag1,
Ppara, Ralgps2, Ppp3r2, Inpp4a, Ncf4, Bmp3, Bbs5, ZNF324B, Armc8, Gpr62, Slc25a29, Sprn, Nudt2, Dtna, Il36rn, B4galt4, Sirpa, Itih5, Erbb4, Saraf, Crebl2, Bnip3, Pls1, Hapln1, Ykt6,
Il5, Ddx17, Rnf141, Krt86, Ocstamp, Ffar3, Mef2d, Pacs2, Cdc6, Mgat1, Tgfb3, Tmem192, Prkab2, Rtl3, C1ORF141, C1ORF115, Nptn, Slc17a7, Tal1, Rlim, E2f1, Cngb3, Bmf, R3hcc1l, Zswim6,
Plekha5, Csmd1, Slc13a3, Egfr, Il1rap, Clstn2, Rnf20, Dnal4, Chrd, Rgs5, Rdh16, Phlda1, Tmbim1, Mavs, ZNF839, Ifitm1, Tmem52b, Sox12, CYP4F22, Plekhg5, Tent4b, Mpped1, Cdc73, Cnih1, Ap1s3,
Itpk1, Secisbp2l, Pde1b, Plod2, Gpr153, Ywhaz, Gpc1, Acvr1c, Slc25a15, Commd9, Mocs3, TAZ, Dtx4, Srgap2, Peak1, Ptprt, Igdcc3, Osbpl7, Col12a1, Rgs21, Slc35e2, ZNF213, Gjc2, Naa25, Mrgprx2,
Slc38a2, Nufip2, Eef2kmt, Rpl39, St8sia1, Zfp568, Ccdc88a, Nxpe3, Usp8, Cmtm6, Rab9b, Pgr, Hmgxb4, Tigit, Smad5, Bsdc1, Csnk2a1, C5ORF51, Mmp19, Celf2, Chmp2b, Acox2, Ak2, Zfp3, Stk4,
Asxl2, Thsd4, Mtmr7, Fubp1, Zfp106, Lmo4, Zhx2, Lamp2, Kcna7, Plekhf2, Rmnd5a, SNHG28, Pcdha9, Aff3, CYP2C9, Zfp473, Cyp7a1, Cecr2, Tmem41a, Heyl, Odf2, Txndc5, Slc23a1, Cmss1, Dlg2,
Scamp3, Atf3, Mdfic, Rere, Diras2, Pcdhac2, C1ORF122, Slc26a10, Neurl1b, Extl3, Sema6a, Wdr81, Arhgap18, Vsx1, Mthfr, Elk4, Sox9, Ralb, Slc9a9, Klhl5, Tcf21, Nras, Efcab14, B3galt5, 4933427D14Rik,
Ptprd, Prkar2b, Spryd4, Wbp1, Mier1, Bmpr1b, Ankrd45, Adgrf2, Lingo4, Mkrn3, Cnr2, Chrna4, Creb5, Pxdn, Cep170b, Gbp3, Mmd, Elovl6, D130043K22Rik, Sdk1, Reps2, Zmat4, Gmnc, Fgf1, Nwd2,
C16ORF72, Miga1, Prss23, Pgap1, Il18r1, Arhgap21, Gclc, Tram2, C2ORF72, Katnal1, Prkar2a, Nptxr, KRTAP9-2, Zbtb33, Pdlim5, Setdb1, Med12l, Tbc1d2b, Slc6a2, Klhl3, Nsun7, Rs1, Haus6, Ablim1, Mgrn1,
Chrna2, Zc3h11a, Tspan14, Rcsd1, Lrat, Etv1, Erbb3, Sp1, Sox4, Hnrnpu, Tmem229b, Vip, Esco2, Trub1, Natd1, Ddx54, Ccng2, Elavl1, Pate2, Neurod6, Slc6a7, Smc1a, Ezh1, Chmp7, Ceacam1,
Adamts18, Pin4, Hmgn3, Vps54, Onecut2, ZSCAN31, Adgrd1, Atp7a, Ralgapa2, Limch1, Mbnl3, KIAA1211L, Abcc5, Sec31a, Lmln, Myo6, Tmprss11f, Faxc, Jmy, TVP23C, Tmcc1, Fam124a, Tspyl5, Kmt5b, Loxl1,
Dip2c, Disp2, ZNF660, Slc12a2, Or4k1, Lrp4, E2f7, Rai1, Pcdha10, Cdc50a, Ptpn12, Mettl8, Nanp, Sertad3, Nmrk1, Capstert, Rgs7bp, Alkbh7, Itpkb, C2ORF68, Twsg1, Prr29, Celf1, Ap1g1, Ttc17,
Mlec, Pcdha4, Cyfip2, Dus4l, Gxylt1, Cbx5, Ndufs2, Mbd1, Smarcd1, Adcy2, Arglu1, Bloc1s6, Il17rd, C1rl, Prdm16, Eif5a2, Fibp, Eri2, Gatd3a, Slitrk1, Bbx, Erc2, Ubqln1, Hif1an, ZNF275,
Mocs1, Jade1, Atp11a, Asb1, Pax8, Lsamp, Cadm2, Abcg1, Hook3, Tmed5, Parva, Gabra3, LINC01565, Srrm4, Medag, St6gal2, Nudc, Kcnk2, Rps6ka6, Pcdha1, Six2, Wbp2, Kcnc2, Wnt16, Rtn1,
Phyh, Adcyap1r1, Rab23, Enah, C10ORF82, Ppat, Pcdha3, Bnc2, Cacna1e, Mier2, Ppp1r26, Rab11a, Tpbg, Rnf149, Pip5k1a, Brwd1, Pak5, Slc26a9, C15ORF56, Eef2k, Gpr173, Gpr88, Plekhm3, Prdx6, Picalm,
Golga3, Rbbp4, Etnk1, Gba1, Nphp4, Pdhb, Zfp385b, Tmem201, Ube2d4, Map4, Ereg, Bub3, Lrp1b, Sntb1, Pld5, Hcls1, Zfp407, Map3k2, Nmnat2, C2ORF42, Pax9, Lrp3, B4galt1, Hectd2, Acp3,
Kbtbd12, Ppargc1a, Map9, Klhl13, Gdnf, Rps19bp1, Ipo7, Fchsd1, Rasa1, Nasp, Larp1b, Znrf1, Pbrm1, Emb, Pdyn, Nipa1, Frem1, Wnk3, Rbak, Wdhd1, Isy1, Tenm4, Zfp280d, Fgfbp3, Pkia,
Edrf1, Rhobtb3, Txndc17, Agpat5, Mapk4, Ccnyl1, Klc2, Opa3, Crebbp, Syt9, Klhl30, Stxbp1, Nup153, Gskip, Prnd, Fam120a, Srpk2, Art3, Tmem263, Kif3c, Slc16a12, Ehd3, Mfrp, Mcm6, SGO2,
Ankrd33b, Rnf38, Ak4, Gucy1a1, Chmp6, Zfp28, Pml, Nipsnap3a, Dpysl2, Mmp16, Pank1, Zfp655, Sulf2, Paqr8, Mbnl2, Nrm, Vps13c, Kcnc1, Ramac, Eya1, Irf2bp2, Mgat4a, Scn1a, Pde3b, Mutyh,
Havcr2, Pctp, Setx, Mppe1, Trdmt1, Ciapin1, Rab14, Efnb1, Ptar1, Sirt1, Xbp1, Pfkfb2, Mob3b, Eno2, Lhfpl2, Ntrk2, Pbx1, Elovl7, Ttpal, Acvr2b, Kctd3, Gpatch2, Rab11fip2, Xpnpep2, Tfap2c,
Rffl, Trim45, Nup54, Thap2, Wwtr1, Tgm5, Nus1, Klhl41, Hddc3

Set: mmu-miR-3968
